Organism: Homo sapiens
Source: Harmonizome dataset DISEASES Text-mining Gene-Disease Association Evidence Scores
Set type: disease
Association: gene-disease associations from automated text-mining of biomedical literature
Measurement: association by text-mining

Genes (36):
CSF1R, PDGFRB, CD68, PGM1, COL6A3, CSF1, CD163, PTPRC, ACP3, S100A9, TIE1, LMO2, CALCR, PDPN, CD34, BCKDHA, LYZ, AMD1, CXCL13, CALD1, MITF, ENO2, MYOG, CTSK, PTER,
MYOD1, HMGA2, KRT8, NT5E, CTSS, CALB2, PRRC2A, SEBOX, PCNA, MTOR, PDXK

Gene list: tenosynovial giant cell tumor
